Organism: Xenopus tropicalis
Source: Gene Ontology annotations
Aspect: biological process
Evidence codes: IEA electronic annotation

Genes annotated directly (2):
- slc25a36: acts upstream of or within, IEA
- slc25a32 (solute carrier family 25 (mitochondrial folate carrier), member 32): acts upstream of or within, IEA

Further genes annotated to more specific terms (15):
calhm1, slc25a4, calhm5, slc25a42, calhm3, slc25a24, calhm6, slc25a23, slc35b2, slc25a5, calhm4, slc17a9, calhm2, slc25a25, lrrc8e

GO term: nucleotide transport
The directed movement of a nucleotide, any compound consisting of a nucleoside that is esterified with (ortho)phosphate, into, out of or within a cell.
Identifier: GO:0006862
Parent terms: is a organophosphate ester transport; is a nucleobase-containing compound transport
Child terms with annotated genes: pyrimidine nucleotide transport (1); purine nucleotide transport (15); cyclic nucleotide transport (1); nucleotide transmembrane transport (5)
